GO term: oogenesis
Species: Sus scrofa
Database: Gene Ontology annotations
Description: The complete process of formation and maturation of an ovum or female gamete from a primordial female germ cell. Examples of this process are found in Mus musculus and Drosophila melanogaster.
Identifier: GO:0048477
Synonyms: ovum development
Parent terms: is a germ cell development; is a female gamete generation
Child terms with annotated genes: oocyte differentiation (21); mammalian oogenesis stage (5); egg coat formation (1)
Aspect: biological process
Evidence codes: IBA biological aspect of ancestor; IEA electronic annotation; ISS sequence or structural similarity

Genes annotated directly (5):
- C1H14orf39 (chromosome 1 C14orf39 homolog): involved in, IBA; IEA
- HORMAD1 (HORMA domain containing 1): involved in, ISS; IEA
- PTN (pleiotrophin): involved in, ISS; IEA
- STRA8 (stimulated by retinoic acid 8): involved in, IBA; IEA
- TRIP13 (thyroid hormone receptor interactor 13): involved in, IEA; ISS

Genes annotated directly: involved in, IBA (5):
MEI4 NANOS1 NANOS2 NANOS3 PLD6

Genes annotated directly: involved in, IEA (4):
- IHO1 (interactor of HORMAD1 1)
- MARF1 (meiosis regulator and mRNA stability factor 1)
- MDK (midkine)
- PIWIL2 (piwi like RNA-mediated gene silencing 2)

Further genes annotated to more specific terms (23):
- BMPR1B (bone morphogenetic protein receptor type 1B)
- DCAF13 (DDB1 and CUL4 associated factor 13)
- EDN1 (endothelin 1)
- EDNRA (endothelin receptor type A)
- LOC100512212 (oocyte-secreted protein 2)
- MEIOC (meiosis specific with coiled-coil domain)
- MOS (MOS proto-oncogene, serine/threonine kinase)
- NPPC (natriuretic peptide C)
- NPR2 (natriuretic peptide receptor 2)
- PABPC1L (poly(A) binding protein cytoplasmic 1 like)
- RLN2 (relaxin 2)
- TDRD1 (tudor domain containing 1)
- TDRD5 (tudor domain containing 5)
- TDRD6 (tudor domain containing 6)
- TDRD7 (tudor domain containing 7)
- TDRKH (tudor and KH domain containing)
- TNFAIP6 (TNF alpha induced protein 6)
- YTHDF2 (YTH N6-methyladenosine RNA binding protein F2)
- ZAR1 (zygote arrest 1)
- ZAR1L (zygote arrest 1 like)
- ZGLP1 (zinc finger GATA like protein 1)
- ZNF830 (zinc finger protein 830)
- ZP3 (zona pellucida glycoprotein 3)
